Relations of Homo sapiens ELF1 in curated interaction databases, through Pathway Commons

ELF1 interacts with ACTR5 (IntAct/BioGRID) [PMID 35140242]; ACTR6 (IntAct/BioGRID) [PMID 35140242]; ARID2 (IntAct/BioGRID) [PMID 35140242]; ARID4B (IntAct/BioGRID) [PMID 35140242]; ARL2BP (BioGRID) [PMID 33961781]; ASH2L (IntAct/BioGRID) [PMID 35140242]; ASXL2 (IntAct/BioGRID) [PMID 35140242]; ATF1 (IntAct/BioGRID) [PMID 35140242]; ATXN1L (IntAct/BioGRID) [PMID 35140242]; BAP1 (IntAct/BioGRID) [PMID 35140242]; BCL6 (IntAct) [PMID 16147992]; BPTF (IntAct/BioGRID) [PMID 35140242]; BRD7 (IntAct/BioGRID) [PMID 35140242]; BRMS1 (IntAct/BioGRID) [PMID 35140242]; BRMS1L (IntAct/BioGRID) [PMID 35140242]; CIT (BioGRID) [PMID 31586073]; CXXC1 (IntAct/BioGRID) [PMID 35140242]; DDA1 (BioGRID) [PMID 37689310]; E2F6 (IntAct/BioGRID) [PMID 35140242]; ECH1 (IntAct/BioGRID) [PMID 35140242]; EIF2S1 (HPRD) [PMID 11331597]; EIF3B (HPRD) [PMID 11331597]; EIF3D (HPRD) [PMID 11331597]; EIF4G1 (HPRD) [PMID 11331597]; EIF5 (HPRD) [PMID 11331597].
ELF1 interacts with ELF2 (IntAct/BioGRID) [PMID 35140242]; EMSY (IntAct/BioGRID) [PMID 35140242]; EP400 (IntAct/BioGRID) [PMID 35140242]; EPC1 (IntAct/BioGRID) [PMID 35140242]; FEV (IntAct/BioGRID) [PMID 35140242]; FHL2 (BioGRID) [PMID 33961781]; FOXC1 (BioGRID) [PMID 34551306]; FOXK1 (IntAct/BioGRID) [PMID 35140242]; FOXK2 (IntAct/BioGRID) [PMID 35140242]; GABPA (IntAct/BioGRID) [PMID 35140242]; GATAD1 (IntAct/BioGRID) [PMID 35140242]; GRPEL1 (IntAct/BioGRID) [PMID 35140242]; H2BC10 (BioGRID) [PMID 34079125]; H2BC4 (BioGRID) [PMID 34079125]; H2BC6 (BioGRID) [PMID 34079125]; H2BC7 (BioGRID) [PMID 34079125]; H2BC8 (BioGRID) [PMID 34079125]; H3-3A (BioGRID) [PMID 36089195]; H3-3B (BioGRID) [PMID 36089195]; HCFC2 (IntAct/BioGRID) [PMID 35140242]; HIVEP1 (IntAct/BioGRID) [PMID 35140242]; HMGA1 (BioGRID/HPRD) [PMID 7862168]; HNRNPUL1 (IntAct/BioGRID) [PMID 35140242]; HOXC13 (IntAct/BioGRID/HPRD) [PMID 18692240]; HSPBP1 (IntAct/BioGRID) [PMID 28514442, 33961781].
ELF1 interacts with ING2 (IntAct/BioGRID) [PMID 35140242]; INO80 (IntAct/BioGRID) [PMID 35140242]; KANSL1 (IntAct/BioGRID) [PMID 35140242]; KANSL2 (IntAct/BioGRID) [PMID 35140242]; KANSL3 (IntAct/BioGRID) [PMID 35140242]; KAT2A (IntAct/BioGRID) [PMID 35140242]; KAT2B (IntAct/BioGRID) [PMID 35140242]; KAT6A (BioGRID) [PMID 35140242]; KAT8 (IntAct/BioGRID) [PMID 35140242]; KDM1B (IntAct/BioGRID) [PMID 35140242]; KLF16 (IntAct/BioGRID) [PMID 35140242]; KLF3 (IntAct/BioGRID) [PMID 35140242]; KLF8 (IntAct/BioGRID) [PMID 35140242]; KLHL6 (BioGRID) [PMID 33961781]; KMT2A (IntAct/BioGRID) [PMID 35140242]; KMT2B (IntAct/BioGRID) [PMID 35140242]; L3MBTL2 (IntAct/BioGRID) [PMID 35140242]; LIN54 (IntAct/BioGRID) [PMID 35140242]; LRIF1 (IntAct/BioGRID) [PMID 35140242]; MBTD1 (IntAct/BioGRID) [PMID 35140242]; MCRS1 (IntAct/BioGRID) [PMID 35140242]; MGA (IntAct/BioGRID) [PMID 35140242]; MORF4L1 (IntAct/BioGRID) [PMID 35140242]; MRPL11 (IntAct/BioGRID) [PMID 35140242]; MYC (BioGRID) [PMID 30415952].
ELF1 interacts with NFE2L2 (IntAct/BioGRID) [PMID 32911434]; NFIA (IntAct/BioGRID) [PMID 35140242]; NFIX (IntAct/BioGRID) [PMID 35140242]; NFKB1 (BioGRID/HPRD) [PMID 7862168, 9094628]; NFRKB (IntAct/BioGRID) [PMID 35140242]; NFYA (BioGRID) [PMID 9668064]; NFYB (HPRD) [PMID 9668064]; NFYC (IntAct/BioGRID) [PMID 32296183]; NR2C1 (IntAct/BioGRID) [PMID 35140242]; NUP43 (BioGRID) [PMID 37689310]; PBRM1 (IntAct/BioGRID) [PMID 35140242]; PCGF6 (IntAct/BioGRID) [PMID 35140242]; PHF10 (IntAct/BioGRID) [PMID 35140242]; PHF12 (IntAct/BioGRID) [PMID 35140242]; POGZ (IntAct/BioGRID) [PMID 35140242]; PWP1 (IntAct/BioGRID) [PMID 35140242]; RB1 (DIP/HPRD) [PMID 8493578]; RBBP5 (IntAct/BioGRID) [PMID 35140242]; RBM11 (IntAct/BioGRID) [PMID 35140242]; RBM28 (IntAct/BioGRID) [PMID 35140242]; REL (BioGRID/HPRD) [PMID 7862168]; RUNX1 (BioGRID) [PMID 10207087]; S100A8 (IntAct/BioGRID) [PMID 35140242]; SETD1A (IntAct/BioGRID) [PMID 35140242]; SGF29 (IntAct/BioGRID) [PMID 35140242].
ELF1 interacts with SMARCA2 (IntAct/BioGRID) [PMID 35140242]; SMC1A (IntAct/BioGRID) [PMID 35140242]; SMCHD1 (IntAct/BioGRID) [PMID 35140242]; SNRNP40 (BioGRID) [PMID 37689310]; SP1 (IntAct/BioGRID/HPRD) [PMID 10976766]; SRCAP (IntAct/BioGRID) [PMID 35140242]; TADA2A (IntAct/BioGRID) [PMID 35140242]; TAF1 (IntAct/BioGRID) [PMID 35140242]; TAF12 (IntAct/BioGRID) [PMID 35140242]; TAF2 (IntAct/BioGRID) [PMID 35140242]; TAF3 (IntAct/BioGRID) [PMID 35140242]; TAF4 (IntAct/BioGRID) [PMID 35140242]; TAF5 (IntAct/BioGRID) [PMID 35140242]; TAF6 (IntAct/BioGRID) [PMID 35140242]; TBP (IntAct/BioGRID) [PMID 35140242]; TLK2 (IntAct) [PMID 33323470]; TRIM24 (IntAct/BioGRID) [PMID 35140242]; TRRAP (IntAct/BioGRID) [PMID 35140242]; VIRMA (BioGRID) [PMID 29507755]; VPS72 (IntAct/BioGRID) [PMID 35140242]; YEATS4 (IntAct/BioGRID) [PMID 35140242]; YY1 (IntAct/BioGRID) [PMID 35140242]; ZHX2 (IntAct/BioGRID) [PMID 35140242]; ZMYM4 (IntAct/BioGRID) [PMID 35140242]; ZNF131 (IntAct/BioGRID) [PMID 35140242].
ELF1 interacts with ZNF148 (IntAct/BioGRID) [PMID 35140242]; ZNF644 (IntAct/BioGRID) [PMID 35140242]; ZNF687 (IntAct/BioGRID) [PMID 35140242]; ZRANB1 (BioGRID) [PMID 35944360]; ZZZ3 (IntAct/BioGRID) [PMID 35140242].